Disease: angle-closure glaucoma
Species: Xenopus tropicalis
Database: Alliance of Genome Resources disease annotations
Description: A glaucoma characterized by closure of the anterior chamber angle such that aqueous outflow is blocked and the intraocular pressure becomes inappropriately elevated leading to optic nerve damage and visual field loss. Angle-closure glaucoma has symptom progressive peripheral vision loss, decreased vision, and pain, redness, and headache in acute cases. Angle closure glaucoma can be caused by anatomically narrow angle, injury to the trabecular meshwork, and injuries to the anterior chamber, such as neovascularization and uveitis.
Identifier: DOID:13550
Synonyms: ACG - angle-closure glaucoma; angle closure glaucomas; closed-angle glaucoma; Narrow-Angle Glaucoma; Narrow-Angle Glaucomas; narrow cleft glaucoma
Parent terms: is a glaucoma
Child terms with annotated genes: primary angle-closure glaucoma (4)
Evidence codes: IEA electronic annotation

Associated genes (15):
- apoe (apolipoprotein E): implicated via orthology, IEA based on APOE (Hsa)
- cat (catalase, gene 1): implicated via orthology, IEA based on CAT (Hsa)
- cat.2 (catalase, gene 2): implicated via orthology, IEA based on CAT (Hsa)
- cat.3 (catalase, gene 3): implicated via orthology, IEA based on CAT (Hsa)
- edn1 (endothelin 1): marker via orthology, IEA based on EDN1 (Hsa)
- gstm1 (glutathione S-transferase mu 1): implicated via orthology, IEA based on GSTM1 (Hsa)
- hgf (hepatocyte growth factor): implicated via orthology, IEA based on HGF (Hsa)
- LOC108647333 (mucin-2-like): marker via orthology, IEA based on MUC5AC (Hsa)
- loxl1 (lysyl oxidase like 1): implicated via orthology, IEA based on LOXL1 (Hsa)
- mmp9.2 (matrix metallopeptidase 9 gene 2): implicated via orthology, IEA based on MMP9 (Hsa)
- mthfr (methylenetetrahydrofolate reductase (NAD(P)H)): implicated via orthology, IEA based on MTHFR (Hsa)
- muc5ac (mucin 5AC, oligomeric mucus/gel-forming): marker via orthology, IEA based on MUC5AC (Hsa)
- nos3 (nitric oxide synthase 3): implicated via orthology, IEA based on NOS3 (Hsa)
- prss56 (serine protease 56): implicated via orthology, IEA based on Prss56 (Mmu)
- tfap2b (transcription factor AP-2 beta): implicated via orthology, IEA based on Tfap2b (Mmu)

Further genes annotated to more specific terms (4):
- acvr1 (activin A receptor type 1)
- anapc2 (anaphase promoting complex subunit 2)
- col18a1 (collagen type XVIII alpha 1)
- myrf (myelin regulatory factor)
